Gene list: TG(24:1(15Z)/14:1(9Z)/20:2n6)
Species: Homo sapiens
Database: Harmonizome dataset HMDB Metabolites of Enzymes
Link: http://www.hmdb.ca/metabolites/HMDB52032
Set type: metabolite
Association: protein-metabolite associations by manual literature curation
Measurement: association by literature curation

Genes (34):
LIPC, DGAT2, CEL, MOGAT2, APOC3, LPL, LIPA, APOA4, MGLL, LIPF, CES1, APOE, CETP, MOGAT3, LIPG, MOGAT1, DGAT1, PNLIPRP1, APOA1, LIPE, PNLIPRP2, PNPLA4, APOA5, PLB1, CPT2,
CPT1A, CD36, SLC27A1, CPT1B, MTTP, PNPLA3, APOB, PNLIP, P4HB
